Disease: microcephaly-micromelia syndrome
Species: Mus musculus
Database: Alliance of Genome Resources disease annotations
Description: A syndrome that is characterized by intrauterine growth retardation (IUGR), marked microcephaly, craniosynostosis, and severe malformation of the limbs, especially the arms and that has material basis in homozygous mutation in the DONSON gene on chromosome 21q22. Biallelic mutation in the DONSON gene can also cause microcephaly, short stature, and limb abnormalities, a less severe disorder.
Identifier: DOID:0081432
Parent terms: is a microcephaly; is a syndrome; is a osteochondrodysplasia
Evidence codes: IEA electronic annotation

Associated genes (1):
- Donson (downstream neighbor of SON): implicated via orthology, IEA based on DONSON (Hsa)
